Organism: Mus musculus
Source: miEAA, miRWalk GO mature

microRNAs (7):
mmu-miR-9-5p, mmu-miR-29b-3p, mmu-miR-541-5p, mmu-miR-29a-3p, mmu-miR-425-5p, mmu-miR-29c-3p, mmu-miR-30e-5p

microRNA set: GO0010894 negative regulation of steroid biosynthetic process
